Organism: Homo sapiens
Source: Gene Ontology annotations
Aspect: biological process
Evidence codes: IDA direct assay

Genes annotated directly (1):
- CD300A (CD300a molecule): involved in, IDA PMID:16254138

GO term: negative regulation of eosinophil activation
Any process that stops, prevents or reduces the frequency, rate or extent of eosinophil activation.
Identifier: GO:1902567
Synonyms: down regulation of eosinophil activation; down-regulation of eosinophil activation; downregulation of eosinophil activation
Parent terms: is a negative regulation of leukocyte activation; is a regulation of eosinophil activation
Regulates: negatively regulates eosinophil activation
